Organism: Mus musculus
Source: DoRothEA, low-confidence levels D and E
Confidence scale: A (highest, curated) to E (lowest, predicted from motifs or co-expression)

Confidence E, positive mode of regulation (300):
Abi2, Adam22, Adamtsl3, Adgrb3, Ak5, Ank2, Anks1b, Antxr1, Ap1s2, Ap4s1, Apba1, Aplp1, Arhgap24, Arhgef25, Arhgef6, Armcx1, Armcx2, Aspa, Atp1b2, B3galnt1, BC034090, Bche, Bcl2, Bend5, Bex3,
Bex4, Bex6, Boc, C1qtnf7, Ca11, Cacna2d1, Cadm1, Ccdc170, Cdc14a, Cdk14, Cep112, Cfi, Chn2, Cmya5, Cnih3, Cntn1, Col28a1, Cpeb1, Cpq, Crispld1, Ctnna3, Ctso, Cybrd1, Cys1, D630003M21Rik,
Dapk1, Dclk2, Dct, Ddr2, Dennd2a, Dixdc1, Dlc1, Dmgdh, Dnaaf9, Dnajb4, Dnajc12, Dnajc18, Dnali1, Dok6, Dpysl3, Dscaml1, Dtwd1, Dtx3, Dync2h1, Dzip1, Ecm2, Eda, Efcab6, Enox1, Epb41l1,
Epb41l2, Epha6, Epha7, Etv1, Evc, Fam110b, Fam13a, Fam13c, Fam171b, Fam184a, Fam229b, Fat4, Fbln7, Fbxl7, Fbxo17, Fez1, Fgf1, Fgf2, Fibin, Fkbp7, Foxp2, Frem1, Frrs1l, Frzb, Fxyd6,
Gab1, Gabbr1, Gask1b, Gdf6, Gfra1, Gli3, Glt8d2, Gnb4, Gpm6a, Gpm6b, Gprasp1, Gprasp2, Gpx8, Gramd2b, Grm3, Haao, Hand2, Hfe, Hhat, Hhipl1, Id4, Il17rd, Il20ra, Immp2l, Intu,
Islr, Jam3, Jazf1, Kcna1, Kcnip1, Kcnn3, Kctd12, Kif6, Klhl13, Lama4, Lca5, Ldlrad4, Lgi1, Lhfp, Lrch2, Lrrc4c, Lrrtm1, Ltbp3, Mael, Maged2, Magi2, Man1c1, Map6, Mapk10, Matn2,
Mbd5, Meis2, Mindy4, Mmp16, Mns1, Morn1, Mpdz, Mpped2, Myh10, Naalad2, Naaladl2, Nacad, Nbea, Negr1, Nfia, Nkain2, Nlgn3, Nova1, Nphp1, Npm2, Nr1d2, Nrbp2, Nrk, Nrxn1, Ntn4,
Ntrk2, Ogn, Olfml1, Olfml3, Omd, P3h2, Pabpc4l, Pabpc5, Papln, Pard3b, Pard6g, Pbx3, Pbxip1, Pcdh7, Pcdhb10, Pcdhb11, Pcdhb12, Pcdhb18, Pcdhb4, Pcdhb6, Pcdhb8, Pde1a, Pde1c, Pde5a, Pde7b,
Pdzd4, Peg10, Pgr, Piezo2, Plcb1, Plch1, Plekha5, Plscr4, Plxdc2, Pogz, Pon2, Ppp1r12a, Ppp2r2b, Prdm5, Prkg1, Prss12, Psd3, Psip1, Ptn, Pygo1, Rab34, Rai14, Rbm43, Rerg, Rhoj,
Robo3, Rprm, Rtl5, Runx1t1, S100b, Scn2a, Scn2b, Sgce, Sh3bgrl, Slc22a17, Slc2a10, Slc7a14, Slc8a1, Slfn8, Slfn9, Slit2, Smoc2, Sobp, Sox2, Sox5, Spata6, Spats2l, Spin1, Ssbp2, Sspn,
Stk32a, Sulf1, Syt9, Tbc1d5, Tceal7, Tcf7l1, Tctn1, Tdrp, Tenm3, Tgif2, Tlr3, Tmem240, Tmem255a, Tmem71, Tmem8b, Tmem98, Tnfsf12, Tnrc6c, Tor1aip1, Trank1, Tril, Tro, Trpc1, Trpm3, Tshz2,
Tspoap1, Ttc28, Ttc7b, Ttll3, Tub, Tulp3, Ulk2, Unc5c, Usp11, Veph1, Vgf, Vstm4, Wdr17, Wfikkn2, Wls, Zbtb10, Zbtb4, Zc3h12b, Zdhhc15, Zfp423, Zfp521, Zfp667, Zfp9, Zfpm2, Zmat4

Transcription factor: Npas3 (neuronal PAS domain protein 3)
